microRNA set: hsa00380 Tryptophan metabolism
Species: Homo sapiens
Database: miEAA, miRWalk Pathways mature

microRNAs (49):
hsa-let-7a-5p, hsa-let-7b-5p, hsa-let-7f-5p, hsa-miR-1-3p, hsa-miR-100-5p, hsa-miR-103a-3p, hsa-miR-1226-3p, hsa-miR-124-3p, hsa-miR-125b-5p, hsa-miR-1260b, hsa-miR-128-3p, hsa-miR-130b-5p, hsa-miR-151a-3p, hsa-miR-152-3p, hsa-miR-155-5p, hsa-miR-15b-5p, hsa-miR-16-5p, hsa-miR-181b-5p, hsa-miR-186-5p, hsa-miR-192-5p, hsa-miR-193b-3p, hsa-miR-21-5p, hsa-miR-215-5p, hsa-miR-22-3p, hsa-miR-221-3p,
hsa-miR-23b-3p, hsa-miR-26b-5p, hsa-miR-27a-3p, hsa-miR-27b-3p, hsa-miR-296-3p, hsa-miR-30a-5p, hsa-miR-30b-5p, hsa-miR-320a-3p, hsa-miR-328-3p, hsa-miR-335-5p, hsa-miR-340-5p, hsa-miR-34a-5p, hsa-miR-361-5p, hsa-miR-421, hsa-miR-484, hsa-miR-497-5p, hsa-miR-615-3p, hsa-miR-7-5p, hsa-miR-877-3p, hsa-miR-877-5p, hsa-miR-92a-3p, hsa-miR-92b-3p, hsa-miR-98-5p, hsa-miR-99b-5p
